transmembrane transport from lysosomal lumen to cytosol
Canis lupus familiaris, Gene Ontology annotations

The directed movement of a solute from the lysosomal lumen across the lysosomal membrane and into the cytosol.

Identifier: GO:0170063
Synonyms: export from lysosome lumen to cytosol
Parent terms: is a lysosomal transport; is a vacuolar transmembrane transport
Aspect: biological process
Evidence codes: IEA electronic annotation

Genes annotated directly (1):
- SLC45A1 (solute carrier family 45 member 1): involved in, IEA
